# chromatin binding

Organism: Arabidopsis thaliana
Source: Gene Ontology annotations
Aspect: molecular function
Evidence codes: IBA biological aspect of ancestor; IDA direct assay; IEA electronic annotation; IPI physical interaction; ISS sequence or structural similarity; TAS traceable author statement

Binding to chromatin, the network of fibers of DNA, protein, and sometimes RNA, that make up the chromosomes of the eukaryotic nucleus during interphase.

Genes annotated directly (45):
- NRP2 (NAP1-related protein 2): enables, IDA PMID:17122067; IBA; IEA
- AT5G46070 (Guanylate-binding family protein): enables, IDA PMID:34040255
- AT4G26630 (DEK domain-containing chromatin associated protein): enables, IDA PMID:25387881
- TTN7 (Structural maintenance of chromosomes (SMC) family protein): enables, IDA PMID:15972315
- HMGB1 (high mobility group B1): enables, TAS PMID:12653554; IEA
- HTA12 (histone H2A 12): enables, IDA PMID:24995981; IEA
- HTA6 (histone H2A 6): enables, IDA PMID:24995981; IEA
- AT1G03830 (guanylate-binding family protein): enables, IDA PMID:34040255
- AMS (basic helix-loop-helix (bHLH) DNA-binding superfamily protein): enables, IDA PMID:27460657
- AT4G39380 (TSL-kinase interacting-like protein): enables, IEA; IBA
- EIN3 (Ethylene insensitive 3 family protein): enables, IDA PMID:28874528
- AtRZ-1c (RNA-binding (RRM/RBD/RNP motifs) family protein with retrovirus zinc finger-like domain-containing protein): enables, IDA PMID:26721863
- MYB80 (myb domain protein 103): enables, IDA PMID:27460657
- EML3 (Emsy N Terminus (ENT)/ plant Tudor-like domains-containing protein): enables, IDA PMID:29875242
- AT3G48710 (DEK domain-containing chromatin associated protein): enables, ISS
- UVR8 (Regulator of chromosome condensation (RCC1) family protein): enables, IDA PMID:16330762
- NRP1: enables, IDA PMID:17122067; IBA; IEA
- LIF2 (RNA-binding (RRM/RBD/RNP motifs) family protein): enables, IDA PMID:27495811
- KTF1 (kow domain-containing transcription factor 1): enables, IDA PMID:21738482
- VIP1 (VIRE2-interacting protein 1): enables, IDA PMID:22452852
- HMGB4 (high mobility group B4): enables, TAS PMID:12653554; IEA
- NAP1;3 (nucleosome assembly protein 1;3): enables, IDA PMID:19228338; IBA
- EML1 (Emsy N Terminus (ENT)/ plant Tudor-like domains-containing protein): enables, IDA PMID:29875242
- HMGB3 (high mobility group B3): enables, TAS PMID:12653554; IEA
- NAP1;4 (nucleosome assembly protein1;4): enables, IDA PMID:19228338; IBA
- VIM1 (Zinc finger (C3HC4-type RING finger) family protein): enables, IDA PMID:17242155
- CYP71 (cyclophilin71): enables, IDA PMID:17704213
- HMGB2 (high mobility group B2): enables, TAS PMID:12653554; IEA
- OTLD1 (OTU-like cysteine protease family protein): enables, IDA PMID:21690391
- AT5G63550 (DEK domain-containing chromatin associated protein): enables, ISS
- AT1G70000 (myb-like transcription factor family protein): enables, IPI with MYBL2 PMID:26576746
- TFL2 (uncharacterized protein): enables, IDA PMID:27495811; IBA
- BSH (transcription regulatory protein SNF5, putative (BSH)): enables, ISS PMID:10325430
- AGO4 (Argonaute family protein): enables, IDA PMID:21738482
- HTA7 (histone H2A 7): enables, IDA PMID:24995981; IEA
- EIN2 (NRAMP metal ion transporter family protein): enables, IDA PMID:28874528
- HMGB5 (high mobility group B5): enables, TAS PMID:12653554; IEA
- BRM (transcription regulatory protein SNF2): enables, IDA PMID:18508955; IDA PMID:27680998; IBA
- AT3G11100 (sequence-specific DNA binding transcription factor): enables, IDA PMID:28874528
- ATX1: enables, IDA PMID:18375656
- DAG1 (Dof-type zinc finger DNA-binding family protein): enables, IDA PMID:25850831
- TKI1 (TSL-kinase interacting protein 1): enables, IEA; IBA
- AT3G63270 (nuclease): enables, IPI with CLF, FIE, SWN, EMF2 PMID:26642436; IBA
- SYD (P-loop containing nucleoside triphosphate hydrolases superfamily protein): enables, IDA PMID:15833920; IBA
- LEC1 (Histone superfamily protein): enables, IDA PMID:29072296

Genes annotated directly: enables, IBA (63):
ADA2A, ADA2B, ARP4, ASG3, AT1G03290, AT1G05910, AT1G17790, AT1G79150, AT2G27980, AT2G37520, AT3G15120, AT3G42660, AT3G52100, AT3G53680, AT4G05360, AT5G13660, AT5G14530, AT5G40600, AT5G50930, AT5G52950, AT5G59830, ATCHR12, ATSMC2, ATXR5, ATXR6,
CDC45, CHR1, CHR11, CHR17, CHR23, CHR4, CHR5, CLF, ELF7, EMB2773, EMB2795, ETG1, ETL1, GTE2, GTE3, GTE4, GTE6, GTE7, HAM1, HAM2, HAT3.1, HEB2, ICU2, IMB1, MEA,
NAP1;1, NAP1;2, PKL, PKR2, PRHA, SCC3, SMC2, SWN, SYN1, SYN2, SYN3, SYN4, TAF2

Genes annotated directly: enables, IEA (28):
- AT4G04260 (Bromo-adjacent homology (BAH) domain-containing protein)
- ORC1B (origin of replication complex 1B)
- CMT2 (chromomethylase 2)
- AT2G34450 (HMG-box (high mobility group) DNA-binding family protein)
- ORC1A (origin recognition complex 1)
- AT3G43990 (Bromo-adjacent homology (BAH) domain-containing protein)
- AT5G55600 (Agenet and bromo-adjacent homology (BAH) domain-containing protein)
- AT4G08990 (DNA (cytosine-5-)-methyltransferase family protein)
- AT4G11560 (bromo-adjacent homology (BAH) domain-containing protein)
- SHL1 (PHD finger family protein / bromo-adjacent homology (BAH) domain-containing protein)
- MET1 (methyltransferase 1)
- AT4G23120 (Bromo-adjacent homology (BAH) domain-containing protein)
- SUO (protein SUO)
- CHR38 (chromatin remodeling 38)
- AT5G46560 (Man1-Src1p-carboxy-terminal domain protein)
- CMT3 (chromomethylase 3)
- SHH1 (SAWADEE HOMEODOMAIN protein)
- AT3G48060 (BAH and TFIIS domain-containing protein)
- SHH2 (DNA-BINDING TRANSCRIPTION FACTOR 2)
- EBS (PHD finger family protein / bromo-adjacent homology (BAH) domain-containing protein)
- AT4G02720 (Ras-induced vulval development antagonist protein)
- AT1G68580 (Agenet and bromo-adjacent homology (BAH) domain-containing protein)
- AT5G11470 (bromo-adjacent homology (BAH) domain-containing protein)
- MEE57 (DNA (cytosine-5-)-methyltransferase family protein)
- DMT2 (DNA methyltransferase 2)
- CMT1 (chromomethylase 1)
- AT4G25330 (SAWADEE protein)
- AT2G25120 (Bromo-adjacent homology (BAH) domain-containing protein)

Further genes annotated to more specific terms (78):
ARP6, AT1G02740, AT1G06760, AT1G09060, AT1G11950, AT1G13940, AT1G15770, AT1G15772, AT1G15790, AT1G26620, AT1G62310, AT1G63210, AT1G63490, AT1G69360, AT2G01060, AT2G10440, AT2G30620, AT2G40620, AT2G40630, AT2G42940, AT4G00990, AT4G16810, AT4G18900, AT4G18905, AT4G21660,
AT4G32820, AT4G35370, AT4G37280, AT4G40030, AT4G40040, AT5G10980, AT5G11680, B160, bZIP52, EMB1135, EMF2, ETT, FIE, FIS2, G2484-1, GTB1, HAC1, HAC12, HAC2, HAC4, HAC5, HIRA, HIS1-3, HMG, HMGA,
HON4, HSFA2, IBM1, ICK3, LBD16, LFR, LFY, MMD1, MYB11, MYB21, MYB24, MYB57, NF-YB11, NRB4, NUC-L2, PHYB, PIF4, PIL6, RD26, RGA1, SEF, SPT16, SRT1, SUVH1, TAFII15,
TRB1, TRO, VRN2

Identifier: GO:0003682
Parent terms: is a binding
Child terms with annotated genes: chromatin DNA binding (45); nucleosome binding (23); euchromatin binding (4); promoter-specific chromatin binding (18)
